# 269 min post first-cleavage Ce

Organism: Caenorhabditis elegans
Source: WormBase development annotations

The time period encompassing the 269th minute post first cleavage at 20 Centigrade with respect to Sulston's lineage tree.

Genes expressed at this stage: WBPaper00040986 (82):
- alr-1 (Homeobox ARX homolog alr-1)
- ama-1 (DNA-directed RNA polymerase II subunit RPB1)
- attf-4 (AT hook-containing protein attf-4)
- B0310.2 (C2H2-type domain-containing protein;Putative zinc finger protein B0310.2)
- C25D7.10 (TPT domain-containing protein)
- C50F7.5 (Basic proline-rich protein)
- cdc-5L (Cell division cycle 5-like protein)
- ceh-16 (Homeobox protein engrailed-like ceh-16)
- ceh-21 (Homeobox protein ceh-21)
- ceh-32 (Homeobox protein ceh-32)
- ceh-36 (Homeobox protein ceh-36)
- ceh-41 (Homeobox domain-containing protein)
- ceh-43 (Homeobox domain-containing protein;Homeobox protein ceh-43)
- ceh-6 (Homeobox protein ceh-6)
- cep-1 (Transcription factor cep-1)
- cnd-1 (Neurogenic differentiation factor 1)
- dhhc-10 (Palmitoyltransferase)
- die-1 (C2H2-type domain-containing protein)
- dpl-1 (Transcription factor dpl-1)
- dpy-31 (Zinc metalloproteinase dpy-31)
- dsl-1 (Delta-like protein dsl-1)
- eef-1A.1 (Elongation factor 1-alpha)
- egl-27 (Egg-laying defective protein 27;GATA-type domain-containing protein)
- egl-5 (Homeobox protein egl-5)
- elt-1 (GATA-type domain-containing protein;Transcription factor elt-1)
- elt-6 (Transcription factor elt-6)
- eor-1 (C2H2-type domain-containing protein;Zinc finger protein)
- F16B12.6 (DUF7747 domain-containing protein)
- F21D5.9 (C2H2-type domain-containing protein)
- fkh-4 (Forkhead box protein fkh-4)
- gadr-1 (pseudo)
- ges-1 (Gut esterase 1)
- glp-1 (glp-1/Notch intracellular domain)
- hlh-16 (BHLH domain-containing protein)
- hlh-26 (Helix-loop-helix protein 26)
- hlh-3 (Helix-loop-helix protein 3)
- hnd-1 (Hand transcription factor 1)
- lin-11 (Protein lin-11)
- lin-26 (Transcription factor lin-26)
- lin-32 (Protein lin-32)
- lin-39 (Homeobox protein lin-39)
- lsy-27 (Zinc finger protein lsy-27)
- mab-5 (Homeobox protein mab-5)
- madf-10 (MADF domain-containing protein)
- mep-1 (MOG interacting and ectopic P-granules protein 1)
- mir-57 (ncRNA)
- mnm-2 (Zinc finger protein mnm-2)
- moe-3 (CCCH-type zinc finger protein moe-3)
- myrf-2 (Myelin regulatory factor homolog 2, N-terminal)
- nfyb-1 (Nuclear transcription factor Y subunit nfyb-1)
- nhr-171 (Nuclear receptor domain-containing protein)
- nhr-2 (Nuclear hormone receptor family member nhr-2)
- nhr-23 (Nuclear hormone receptor family member nhr-23)
- nhr-25 (Nuclear hormone receptor family member nhr-25)
- nhr-49 (NR LBD domain-containing protein;Nuclear hormone receptor family member nhr-49)
- nhr-67 (Nuclear hormone receptor family member nhr-67)
- nhr-68 (NR LBD domain-containing protein;Nuclear hormone receptor family member nhr-68)
- nhr-69 (Nuclear hormone receptor family member nhr-69)
- nhr-79 (Nuclear hormone receptor family member nhr-79;Nuclear receptor domain-containing protein)
- pal-1 (Homeobox protein pal-1)
- pbrm-1 (Bromo domain-containing protein;HMG box domain-containing protein)
- pgp-3 (Multidrug resistance protein pgp-3)
- pha-4 (Defective pharyngeal development protein 4)
- pros-1 (Homeobox protein prospero homolog 1)
- R144.3 (C2H2-type domain-containing protein)
- rad-54.L2 (Helicase ARIP4;Helicase ATP-binding domain-containing protein)
- rbm-26 (C3H1-type domain-containing protein;RRM domain-containing protein)
- saeg-2 (Suppressor of activated egl-4 protein 2)
- sdz-28 (BTB domain-containing protein)
- sma-9 (Transcription factor sma-9)
- sup-37 (C2H2-type domain-containing protein)
- swsn-7 (ARID domain-containing protein;SWI/SNF chromatin remodeling complex subunit swsn-7)
- T22C8.3 (C2H2-type domain-containing protein)
- tbx-11 (Putative T-box protein 11)
- tbx-35 (T-box transcription factor tbx-35)
- tbx-8 (T-box transcription factor tbx-8)
- tbx-9 (T-box transcription factor tbx-9)
- tlp-1 (Zinc finger protein tlp-1)
- tps-2 (Alpha,alpha-trehalose-phosphate synthase;Trehalose-6-phosphate phosphatase C-terminal domain-containing protein)
- unc-130 (Forkhead box protein unc-130)
- vab-7 (Homeobox protein vab-7)
- zip-8 (bZIP transcription factor 8)

Identifier: WBls:0000380
Parent terms: is a occurrent; is a C. elegans life stage occurring during gastrulation; part of gastrulating embryo Ce
